cel-miR-75
Caenorhabditis elegans, TargetScan Worm 6.2

Method: predicted from conserved seed matches in 3' UTRs; 8mer sites are usually the strongest, then 7mer-m8 and 7mer-A1

Predicted targets with a conserved site (381):
dpm-3, tbc-7, toca-1, rtkn-1, T19D12.4, F54C1.1, prx-3, hut-1, algn-5, arx-7, klf-3, unc-44, Y54G2A.26, mig-5, lntl-1, pmp-3, pag-3, gex-3, btbz-2, hrg-13, ztf-30, nos-3, acs-20, nssp-57, sup-17,
C30F8.3, aakb-2, transpeptidase, C11G10.1, npr-41, catp-7, Y32F6A.4, olrn-1, sax-3, aakg-3, rhy-1, sem-2, hex-5, vbh-1, C31C9.7, col-13, cnb-1, utx-1, K07C11.7, let-413, ZK673.2, Y87G2A.13, bus-17, arx-1, acl-14,
npr-10, mop-25.2, srgp-1, C53C11.5, frm-4, dbd-3, tlp-1, exp-2, C39B10.1, F40E10.5, T01B10.5, K11G12.6, T23B3.2, B0310.2, tex-2, oat-1, sqv-7, pat-6, W02F12.2, Y10G11A.1, dlc-1, paqr-3, jhdm-1, kin-2, lmbr-1,
let-653, kola-1, pph-1, F19C6.2, unc-98, F47B8.10, cox-17, gei-3, F32A5.4, inx-7, K05B2.2, mutd-1, arx-2, Y70G10A.3, nhr-28, peli-1, ZK287.9, iars-1, F52D10.2, C09D4.1, F12F6.1, F26A3.4, arx-3, W04B5.5, F40F4.7,
exc-1, ubh-1, nex-1, fox-1, hbl-1, T04F3.1, C25E10.12, col-160, epg-7, rbc-1, dop-5, sftd-3, pde-4, ppk-1, pept-3, ketn-1, soem-1, ipla-3, tat-5, unc-76, nhr-46, Y62E10A.13, twk-1, tlf-1, zipt-2.2,
ctbp-1, asp-1, aagr-3, nhr-91, nhx-5, sad-1, nmy-2, cap-2, crp-1, plst-1, R07E3.7, aqp-8, tgn-38, rabr-1, erp-44.1, unc-132, F47D12.9, nep-26, M28.8, bet-1, dnj-7, ced-1, lat-1, depd-5, idhg-1,
H11E01.3, cas-1, F56C11.5, slc-17.5, ogdh-1, F46C3.6, ttr-26, lhpp-1, arx-5, sqv-5, pign-1, gmeb-2, elt-6, gly-5, nhr-41, sem-4, srx-125, ipla-2, F11A5.9, fmi-1, klc-2, Y81G3A.4, dhhc-8, mett-10, spin-2,
aat-1, mtpn-1, zipt-9, clec-90, klp-4, psme-4, ugtp-1, htrl-1, F39G3.5, clec-63, W03G11.4, chtl-1, unc-7, lin-39, mrp-7, emc-2, mtch-1, dpy-30, bed-3, sax-7, B0303.7, gon-2, H14E04.2, chn-1, hexokinase,
arp-11, mel-26, pat-2, ztf-11, unc-94, larp-5, F53B1.8, pigm-1, ced-2, rlbp-1, elf-1, T14G11.1, kin-1, oac-46, sax-1, T23F6.2, unc-18, M03A8.3, B0034.1, syx-3, zfh-2, T19H5.4, arp-1, ptb-1, scd-1,
gap-2, pfd-2, spv-1, egl-13, hmit-1.2, cpz-1, Y61A9LA.1, zipt-2.1, acly-1, adh-1, F23F1.6, kel-20, slc-17.2, dpf-6, lys-1, aakg-5, egl-18, W05B10.4, F48C5.2, dli-1, tag-325, tsp-14, algn-2, eat-20, ptc-1,
D2024.5, M176.4, unc-57, vps-52, nhr-61, alr-1, nhr-204, Y34B4A.7, eif-1, hsp-4, ced-12, mig-14, let-268, sec-31, cids-1, anc-1, got-2.2, K10D3.6, gly-6, ntfc-1, srx-45, fln-1, F15E6.3, dve-1, permease,
arx-4, rcan-1, dad-1, ddr-1, pigv-1, rig-1, nkcc-1, F37B12.3, dhs-5, lsy-12, T19A6.1, erg-28, tars-1, snf-3, asns-2, ags-3, mig-39, mans-2, C50C3.1, C15C6.1, F57G12.1, bli-3, let-60, ceh-32, kdin-1,
egl-15, best-24, lin-29, idha-1, ptr-4, nep-21, F22F7.7, pfn-1, gpb-2, glt-5, F28C1.3, T27F6.8, C25D7.10, dct-1, adm-4, F38B7.3, pes-4, C15F1.2, usip-1, dnc-2, cpl-1, F36G3.1, slc-17.9, nhr-23, spd-1,
plc-3, T24H10.4, hmit-1.3, cex-1, maco-1, M106.8, Y32H12A.6, Y57G11C.33, acs-2, dpf-7, unc-6, C13B4.1, ref-2, lips-6, nep-1, mbl-1, unc-69, F26F12.3, bcl-11, B0001.4, enpl-1, tag-290, lnkn-1, nas-27, ZC8.6,
M01B12.4, C50A2.3, mrp-6, F26G1.2, epi-1, T15B12.1, cdk-1, tbce-1, shn-1, aakg-4, Y38A10A.2, vps-54, daf-9, osm-8, M03F4.6, carboxypeptidase, F42A10.7, cdgs-1, pnk-4, M02B1.3, col-159, ptp-3, rin-1, gon-1, srf-5,
F15G9.1, K08F4.3, col-174, pod-2, ten-1, Y32H12A.7
